# autophagosome organization

Organism: Homo sapiens
Source: Gene Ontology annotations
Aspect: biological process
Evidence codes: IBA biological aspect of ancestor; IDA direct assay; IMP mutant phenotype

A process that is carried out at the cellular level which results in the assembly, arrangement of constituent parts, or disassembly of an autophagosome.

Genes annotated directly (4):
- ATP13A2 (ATPase cation transporting 13A2): involved in, IDA (occurs in cerebral cortex neuron) PMID:22186024
- BCAS3 (BCAS3 microtubule associated cell migration factor): involved in, IBA
- SPG11 (SPG11 vesicle trafficking associated, spatacsin): acts upstream of or within, IDA PMID:25365221; IMP PMID:25365221
- ZFYVE26 (zinc finger FYVE-type containing 26): acts upstream of or within, IDA PMID:25365221; IMP PMID:25365221

Further genes annotated to more specific terms (80):
- AMBRA1 (autophagy and beclin 1 regulator 1)
- AP4M1 (adaptor related protein complex 4 subunit mu 1)
- ARFIP2 (ARF interacting protein 2)
- ATG10 (autophagy related 10)
- ATG101 (autophagy related 101)
- ATG12 (autophagy related 12)
- ATG13 (autophagy related 13)
- ATG14 (autophagy related 14)
- ATG16L1 (autophagy related 16 like 1)
- ATG2A (autophagy related 2A)
- ATG2B (autophagy related 2B)
- ATG3 (autophagy related 3)
- ATG4A (autophagy related 4A cysteine peptidase)
- ATG4B (autophagy related 4B cysteine peptidase)
- ATG4C (autophagy related 4C cysteine peptidase)
- ATG4D (autophagy related 4D cysteine peptidase)
- ATG5 (autophagy related 5)
- ATG7 (autophagy related 7)
- ATG9A (autophagy related 9A)
- ATG9B (autophagy related 9B)
- ATP2A2 (ATPase sarcoplasmic/endoplasmic reticulum Ca2+ transporting 2)
- BAG3 (BAG cochaperone 3)
- BECN1 (beclin 1)
- BECN2 (beclin 2)
- BNIP3 (BCL2 interacting protein 3)
- CLN3 (CLN3 lysosomal/endosomal transmembrane protein, battenin)
- DNAJC16 (DnaJ heat shock protein family (Hsp40) member C16)
- ELAPOR1 (endosome-lysosome associated apoptosis and autophagy regulator 1)
- ELAVL1 (ELAV like RNA binding protein 1)
- EMC6 (ER membrane protein complex subunit 6)
- GABARAP (GABA type A receptor-associated protein)
- GABARAPL1 (GABA type A receptor associated protein like 1)
- GABARAPL2 (GABA type A receptor associated protein like 2)
- GABARAPL3 (GABA type A receptor associated protein like 3 (pseudogene))
- IRGM (immunity related GTPase M)
- IRGQ (immunity related GTPase Q)
- LRBA (LPS responsive beige-like anchor protein)
- MAP1LC3A (microtubule associated protein 1 light chain 3 alpha)
- MAP1LC3B (microtubule associated protein 1 light chain 3 beta)
- MAP1LC3B2 (microtubule associated protein 1 light chain 3 beta 2)
- MAP1LC3C (microtubule associated protein 1 light chain 3 gamma)
- MFN2 (mitofusin 2)
- PACS2 (phosphofurin acidic cluster sorting protein 2)
- PIK3C3 (phosphatidylinositol 3-kinase catalytic subunit type 3)
- RAB19 (RAB19, member RAS oncogene family)
- RAB1A (RAB1A, member RAS oncogene family)
- RAB1B (RAB1B, member RAS oncogene family)
- RAB1C (RAB1C, member RAS oncogene family (pseudogene))
- RAB23 (RAB23, member RAS oncogene family)
- RAB33A (RAB33A, member RAS oncogene family)
- RAB33B (RAB33B, member RAS oncogene family)
- RAB43 (RAB43, member RAS oncogene family)
- RAB7A (RAB7A, member RAS oncogene family)
- RB1CC1 (RB1 inducible coiled-coil 1)
- RETREG1 (reticulophagy regulator 1)
- RETREG2 (reticulophagy regulator family member 2)
- RETREG3 (reticulophagy regulator family member 3)
- RUFY4 (RUN and FYVE domain containing 4)
- SMURF1 (SMAD specific E3 ubiquitin protein ligase 1)
- STBD1 (starch binding domain 1)
- STING1 (stimulator of interferon response cGAMP interactor 1)
- STX12 (syntaxin 12)
- STX17 (syntaxin 17)
- TCIRG1 (T cell immune regulator 1, ATPase H+ transporting V0 subunit a3)
- TMEM41B (transmembrane protein 41B)
- TOM1 (target of myb1 membrane trafficking protein)
- TP53INP1 (tumor protein p53 inducible nuclear protein 1)
- TP53INP2 (tumor protein p53 inducible nuclear protein 2)
- TRAF6 (TNF receptor associated factor 6)
- TRIM32 (tripartite motif containing 32)
- UBQLN1 (ubiquilin 1)
- UBQLN2 (ubiquilin 2)
- ULK1 (unc-51 like autophagy activating kinase 1)
- ULK2 (unc-51 like autophagy activating kinase 2)
- ULK3 (unc-51 like kinase 3)
- VMP1 (vacuole membrane protein 1)
- WDR45 (WD repeat domain 45)
- WDR45B (WD repeat domain 45B)
- WIPI1 (WD repeat domain, phosphoinositide interacting 1)
- WIPI2 (WD repeat domain, phosphoinositide interacting 2)

Identifier: GO:1905037
Synonyms: autophagic vacuole organization
Parent terms: is a vacuole organization; part of macroautophagy
Child terms with annotated genes: autophagosome assembly (77); regulation of autophagosome size (4)
